Organism: Homo sapiens
Source: Gene Ontology annotations
Aspect: molecular function
Evidence codes: IBA biological aspect of ancestor; IEA electronic annotation; ISS sequence or structural similarity; NAS non-traceable author statement

Genes annotated directly (5):
- DLG4 (discs large MAGUK scaffold protein 4): enables, ISS (part of long-term synaptic depression; occurs in hippocampal neuron; occurs in postsynaptic density, intracellular component; has input PTEN)
- HOMER2 (homer scaffold protein 2): enables, IEA
- SHANK1 (SH3 and multiple ankyrin repeat domains 1): enables, ISS; IBA; IEA
- SHANK2 (SH3 and multiple ankyrin repeat domains 2): enables, NAS PMID:10506216; IBA
- SHANK3 (SH3 and multiple ankyrin repeat domains 3): enables, ISS; IBA

GO term: synaptic receptor adaptor activity
The binding activity of a molecule that provides a physical support bridging a synaptic signaling receptor and a downstream signaling molecule.
Identifier: GO:0030160
Parent terms: is a signaling receptor complex adaptor activity
